Organism: Homo sapiens
Source: miEAA, miRPathDB GO Biological process mature

microRNAs (5):
hsa-miR-144-3p, hsa-miR-146a-5p, hsa-miR-200c-5p, hsa-miR-223-3p, hsa-miR-26a-5p

microRNA set: positive regulation of vascular endothelial growth factor production
